TSR3 (Saccharomyces cerevisiae): relations recorded in curated interaction databases

TSR3 interacts with CDC7 (IntAct/BioGRID) [PMID 10688190]; NAB2 (BioGRID) [PMID 19840948]; RPL5 (IntAct) [PMID 16429126]; SSA1 (IntAct) [PMID 19536198]; SSA2 (IntAct) [PMID 16429126].